CLIC5 (Homo sapiens): relations recorded in curated interaction databases

CLIC5 interacts with ACTA1 (HPRD) [PMID 10793131]; ACTN1 (HPRD) [PMID 10793131]; CLIC2 (IntAct/BioGRID) [PMID 26186194, 28514442, 33961781]; CLIC4 (IntAct/BioGRID) [PMID 26186194, 28514442, 33961781]; CLIC6 (BioGRID) [PMID 33961781]; CSK (IntAct) [PMID 16831863]; EZR (BioGRID/HPRD) [PMID 10793131]; FN1 (IntAct/BioGRID) [PMID 19738201]; GPX1 (BioGRID) [PMID 33961781]; GSN (HPRD) [PMID 10793131]; HIBCH (BioGRID) [PMID 26344197]; IQGAP1 (HPRD) [PMID 10793131]; LAMTOR5 (IntAct/BioGRID) [PMID 23414517]; MAPK1 (BioGRID) [PMID 33961781]; MAPK3 (BioGRID) [PMID 33961781]; MYO5B (BioGRID) [PMID 33961781]; MYO5C (BioGRID) [PMID 33961781]; NME6 (BioGRID) [PMID 33961781]; PLS1 (BioGRID) [PMID 33961781]; SRPK1 (IntAct/BioGRID) [PMID 23602568]; SRPK2 (IntAct) [PMID 23602568]; TPRN (IntAct/BioGRID) [PMID 26186194, 28514442, 32296183, 33961781].
CLIC5 is in a complex with EZR (CORUM) [PMID 20335315]; PODXL (CORUM) [PMID 20335315].